# PMC8494348-pone.0257161.s002.xlsx-D20-OXT Ext D20-OXT NOT ext-Gene Name NR4A2

Organism: Homo sapiens
Source: Enrichr library Rummagene transcription factors
Set type: gene sets mined from supplementary tables of open-access papers
Resource: https://rummagene.com/

Genes (270):
KRT2, TKTL1, RHOH, CCDC88A, GIPC2, SCARF2, EFCAB8, MATN3, ATP1B4, MRPS35, SLCO1B1, REV3L, RBM15, RPS24, LTA4H, XKRX, IL20RB, LRRC4C, KDM6A, TRPM7, CD302, DCP2, LYRM7, MYO9A, MEIOC,
ADAM18, PLXNA4, PGK2, RBM41, PM20D2, NFAT5, RSL24D1, AGL, RAP2C, MARS2, SACK1A, FABP9, PRR14L, BBS4, ACTN2, PVALB, ABI1, DNHD1, SYNE2, TBX19, STX17, KAT6A, TGDS, MAP3K2, FAM13A,
LRTM3, ARL6, TMEM209, SLC19A2, PROK2, COL19A1, USP45, ZMAT3, MAP2, NBEA, CYP8B1, PPIB, ZP2, ASB9, ROCK2, ZPBP2, LEMD3, PCP4L1, DENND1B, TCEAL7, FGD4, BTBD8, TTBK2, ARHGEF38, IPMK,
NR2F2, SLX4IP, LYST, RMI1, ENHO, PTP4A1, C5, COL24A1, KIF7, GEMIN6, PTGS1, ATP13A3, XRN1, ZDBF2, RXFP1, RRM2B, TMEM145, RTN3, JOSD1, MFAP2, FNIP1, VPS13B, MACIR, TMEM236, NFIX,
KLF14, ADAM2, MIF, MEGF11, NIPA2, OFD1, SLC60A2, SLC10A7, SLC16A10, CREG2, TMEM41B, VPS13C, PYURF, CEP350, APOA1, TMED7, IL36G, XPO4, SLC10A5, HSF5, RICTOR, MT-ND1, CNGB3, PHF7, EXPH5,
RNF125, HADHB, ZBED6, PPIA, ASCL3, ZNF471, SLC33A1, SLC36A4, CPEB4, NEBL, MDM4, DRG1, BSND, LRRC39, KLHL24, DNAJB14, ARL5B, GPR19, CD109, ZNF503, UBE2D1, OC90, PRSS23, CDH18, LMOD3,
SLCO1B7, DDX39B, LEKR1, LRRC69, ATP6V1E2, SLC38A2, KBTBD8, CNST, MYH3, PHEX, ZDHHC15, POMC, TFB2M, BRIP1, HOOK3, NDST3, ALDH1L2, SGMS2, LTN1, MCTS1, HMBOX1, N4BP2, RIF1, SLC30A7, FAM184A,
L2HGDH, SEC61G, CASP8AP2, UHMK1, LYSMD3, RORA, AKAP5, PP2D1, CCNG1, ZMYM1, GDPD4, PLD1, TEAD1, G2E3, KDM5A, PLAC8L1, COBL, CKAP2L, ACOT13, PANK3, INSIG2, SESN3, TMEM65, CDC42BPA, UCHL3,
CPLANE1, BMP2K, RPL13A, TTLL7, CCDC152, TMEM245, EDEM3, FGFR1OP2, AADAC, PRPF8, CISD1, TLL1, MTR, SYTL5, C1QL3, RGS20, SEH1L, LNPEP, KLHL28, CFAP54, IL36RN, FSD1L, FAM221A, RO60, ATP1B3,
GRIA4, HPS5, TM2D3, SNTG1, SLC22A13, ATRX, PREX2, PRKDC, PPM1K, GOLT1B, MED13L, TMEM81, KRT39, PPP2R2A, ETNK1, CATSPERB, LIFR, INO80D, ZNF438, GLS, NBEAL1, MXRA8, SLCO1B3, GRID2, NWD1,
STPG2, RAP1A, CST3, TSLIG3A, PTAR1, ZNF483, NTAQ1, TMED7-TICAM2, DDI2, SLC35F5, AKAP11, RPL31, CEP44, PHC3, THOC5, SLK, LSMEM1, LCOR, SOX12, ADIG

Study: PMC8494348
